# response to cortisol

Organism: Homo sapiens
Source: Harmonizome dataset GO Biological Process Annotations 2015
Set type: biological process

Any process that results in a change in state or activity of a cell or an organism (in terms of movement, secretion, enzyme production, gene expression, etc.) as a result of a cortisol stimulus. Cortisol is the major natural glucocorticoid synthesized in the zona fasciculata of the adrenal cortex; it affects the metabolism of glucose, protein, and fats and has appreciable mineralocorticoid activity. It also regulates the immune system and affects many other functions. (Gene Ontology, GO_0051414)

Genes (6):
- KLF9 (KLF transcription factor 9)
- SLIT2 (slit guidance ligand 2)
- SLIT3 (slit guidance ligand 3)
- IGFBP7 (insulin like growth factor binding protein 7)
- TK1 (thymidine kinase 1)
- CAD (carbamoyl-phosphate synthetase 2, aspartate transcarbamylase, and dihydroorotase)

Link: http://amigo.geneontology.org/amigo/term/GO:0051414
